Organism: Rattus norvegicus
Source: Alliance of Genome Resources disease annotations
Evidence codes: IEA electronic annotation

Associated genes (1):
- Tmie (transmembrane inner ear): implicated via orthology, IEA based on TMIE (Hsa)

Disease: autosomal recessive nonsyndromic deafness 6
An autosomal recessive nonsyndromic deafness that is characterized by prelingual onset with severe to profound, stable hearing loss and has material basis in mutation in the TMIE gene on chromosome 3p21.
Identifier: DOID:0110512
Synonyms: autosomal recessive deafness 6; AUTOSOMAL RECESSIVE NONSYNDROMIC HEARING LOSS 6; DFNB6; neurosensory nonsyndromic recessive deafness 6; NSRD6; TMIE-RELATED CONDITION
Parent terms: is a autosomal recessive nonsyndromic deafness
